Synaptic term: anterograde axonal transport of neurotransmitter receptor complex
Species: Homo sapiens
Database: SynGO
GO term: GO:0140231

Annotated genes (1):
- NETO1 (neuropilin and tolloid like 1): PMID 28680963 (intacttissue, cultneuron, confocal, patchclamp, knockout)
